# PMC9582489-crt-2021-963 S2-Table.pdf-6-MEF2B MEF2B

Organism: Homo sapiens
Source: Enrichr library Rummagene transcription factors
Set type: gene sets mined from supplementary tables of open-access papers
Resource: https://rummagene.com/

Genes (43):
KMT2A, KMT2D, MEN1, MET, MGMT, MIF, MITF, MLH1, MLH3, MMP1, MPL, MSH2, MSH6, MTHFR, MTOR, MTRR, MUC5B, MUTYH, MYCL, MYCLP1, MYCN, MYD88, MYH9, NAT1, NAT2,
NBN, NCOR1, NEIL1, NF1, NF2, NFE2L2, NFKB1, NFKBIA, NKX2-1, NOS2, NOS3, NOTCH1, NOTCH2, NOTCH3, NPM1, NQO1, NRAS, NRG1

Study: PMC9582489
